Pyrus pyrifolia: curated Gene Ontology annotations
Source: UniProt-GOA
Evidence codes: ISS sequence or structural similarity; ND no data

1-aminocyclopropane-1-carboxylate synthase activity (molecular function, GO:0016847)
- pPPACS1 (1-aminocyclopropane-1-carboxylate synthase): enables, ISS

molecular_function (molecular function, GO:0003674)
- TL1 (Thaumatin-like protein 1): enables, ND

biological_process (biological process, GO:0008150)
- TL1: involved in, ND

cellular_component (cellular component, GO:0005575)
- TL1: is active in, ND
